Thin Ventricular Wall MP:0000280
Mus musculus, Enrichr library MGI Mammalian Phenotype Level 4 2024

Set type: genes associated with a phenotype
Resource: http://www.informatics.jax.org/

Genes (91):
Acsm1 Adgrg6 Anks1 Atg13 Baiap2 Bcl6 Blvrb Bmp10 Calr Capn2 Cdc42ep1 Cdk13 Cert1 Crk Ctcf Dlc1 Eif4h Eloa Emc10 Ep300 Erbb2 Fendrr Fgf16 Fgfr2 Gab1
Gata4 Gata5 Gja1 Grhl2 Grk2 Gys1 Hand1 Hdac7 Hexim1 Hey2 Hhex Hoxa13 Hoxb4 Ighmbp2 Il6st Itpa Kdm6a Kras Lemd2 Lmod2 Lpo Med1 Med24 Mef2c Men1
Myh10 Myh11 Ncoa6 Ncor2 Nfat5 Nrg1 Pak4 Pax3 Pfkfb2 Phc1 Plod2 Plvap Pmm2 Pparg Ppp3r1 Prex2 Proser2 Ptcd2 Rb1cc1 Rbm20 Rheb Rxra Slc30a7 Slc6a6 Slc8a1
Smarcd3 Sod2 Speg Tab1 Tead1 Txnrd2 Vegfa Wdfy3 Xbp1 Xrcc5 Ywhae Zdhhc16 Zfpm2 Zmpste24 Zmym6 Zswim8
